Relations of Homo sapiens NEK9 in curated interaction databases, through Pathway Commons

NEK9 interacts with ACTC1 (BioGRID) [PMID 30890647]; AMBRA1 (BioGRID) [PMID 30166453, 33961781]; AMOT (BioGRID) [PMID 34079125]; AR (BioGRID) [PMID 32814769]; ATOH1 (BioGRID) [PMID 27542412]; AURKA (BioGRID) [PMID 32989298]; BAG3 (IntAct/BioGRID) [PMID 26496610]; BAP1 (BioGRID) [PMID 35446349]; BICD2 (IntAct/BioGRID/HPRD) [PMID 11864968, 30021884]; BIRC3 (BioGRID) [PMID 30948266]; BOP1 (BioGRID) [PMID 36736316]; C2orf73 (BioGRID) [PMID 33961781]; CAP1 (BioGRID) [PMID 22863883]; CCDC198 (BioGRID) [PMID 36736316]; CCNF (BioGRID) [PMID 36114006]; CDR2 (BioGRID) [PMID 36736316]; CFAP410 (BioGRID) [PMID 36736316]; CFTR (IntAct) [PMID 36012204]; CHEK1 (IntAct/BioGRID) [PMID 20562859, 29262732]; CIAO2A (BioGRID) [PMID 33961781]; CSN2 (BioGRID) [PMID 11864968]; CTR9 (BioGRID) [PMID 36736316]; CUL3 (BioGRID) [PMID 35563538]; CUL4A (BioGRID) [PMID 32235678]; DNAJA2 (BioGRID) [PMID 33961781].
NEK9 interacts with DPY19L1 (BioGRID) [PMID 36736316]; DYNLL1 (IntAct/BioGRID) [PMID 20360068, 20562859, 25852190, 26496610, 27173435, 33961781 and 2 more]; DYNLL2 (IntAct/BioGRID) [PMID 27173435, 33961781, 35271311, 36736316]; ECH1 (IntAct) [PMID 29426014]; EDN3 (BioGRID) [PMID 33961781]; EEF1AKMT3 (BioGRID) [PMID 33961781]; EFTUD2 (BioGRID) [PMID 28515276]; EGLN3 (BioGRID) [PMID 26972000]; EML1 (BioGRID) [PMID 33961781]; EML3 (BioGRID) [PMID 36736316]; EML4 (BioGRID) [PMID 32184261, 35271311]; EP300 (BioGRID) [PMID 33742100]; EPB41L5 (BioGRID) [PMID 33961781]; FAM167A (BioGRID) [PMID 33961781]; GABARAP (IntAct/BioGRID) [PMID 20562859, 31857374]; GABARAPL1 (IntAct/BioGRID) [PMID 20562859]; GABARAPL2 (IntAct/BioGRID) [PMID 17353931, 20562859]; GRIA2 (BioGRID) [PMID 36736316]; H1-5 (IntAct/BioGRID) [PMID 30021884]; HDAC1 (BioGRID) [PMID 34709266]; HLA-A (IntAct) [PMID 34591642]; HNRNPL (BioGRID) [PMID 28611215]; HSCB (IntAct/BioGRID) [PMID 28380382]; HSP90AA1 (BioGRID) [PMID 22939624]; HSP90AB1 (IntAct) [PMID 22939624].
NEK9 interacts with HUWE1 (BioGRID) [PMID 25147182]; INSYN1 (BioGRID) [PMID 33961781]; KBTBD4 (BioGRID) [PMID 33417871]; KDM1A (BioGRID) [PMID 34709266]; KXD1 (BioGRID) [PMID 33961781]; MAFF (IntAct/BioGRID) [PMID 26186194, 28514442, 33961781]; MAP1LC3A (IntAct/BioGRID) [PMID 20562859, 24067654, 35044719]; MAP1LC3B (IntAct/BioGRID) [PMID 20562859, 31857374]; MAP1LC3C (IntAct) [PMID 20562859]; MBP (HPRD) [PMID 11864968]; MCM5 (BioGRID) [PMID 22863883]; MDM2 (BioGRID) [PMID 24147044]; MED4 (IntAct/BioGRID) [PMID 25281560]; MYC (IntAct/BioGRID) [PMID 17314511, 29467282]; NAA40 (BioGRID) [PMID 33916271]; NEK6 (IntAct/BioGRID/HPRD) [PMID 12101123, 12840024, 17353931, 20873783, 26186194, 28514442 and 2 more]; NEK7 (IntAct/BioGRID/HPRD) [PMID 12840024, 20360068, 20562859, 27173435, 32707033, 33961781]; NEK8 (BioGRID) [PMID 11864968]; NEURL4 (IntAct) [PMID 29426014]; NSMAF (IntAct/BioGRID) [PMID 20562859]; NTRK1 (BioGRID) [PMID 25921289]; NUDCD2 (IntAct) [PMID 25036637]; PAK4 (IntAct/BioGRID) [PMID 32707033, 33961781]; PELI2 (BioGRID) [PMID 34674267]; PHF21A (BioGRID) [PMID 34709266].
NEK9 interacts with PLEKHA4 (BioGRID) [PMID 31091453]; PLEKHG7 (BioGRID) [PMID 33961781]; PLK1 (IntAct) [PMID 21642957]; PPP1CA (IntAct/BioGRID) [PMID 25593058, 29669786]; PRDM11 (BioGRID) [PMID 33961781]; PRKN (BioGRID) [PMID 35256949]; PRMT1 (BioGRID) [PMID 34728620]; RAN (BioGRID/HPRD) [PMID 12101123]; RCOR1 (BioGRID) [PMID 34709266]; REPIN1 (BioGRID) [PMID 22863883]; RETSAT (BioGRID) [PMID 36736316]; RNF19B (IntAct/BioGRID) [PMID 28514442, 33961781]; SF3B3 (BioGRID) [PMID 33961781]; SFN (IntAct) [PMID 36931259]; SMC1A (BioGRID) [PMID 35271311]; SOHLH1 (BioGRID) [PMID 33961781]; SPDL1 (BioGRID) [PMID 22863883]; SSRP1 (IntAct/BioGRID/HPRD) [PMID 14660563, 16902406]; STIP1 (BioGRID) [PMID 33239621]; SUPT16H (HPRD) [PMID 14660563]; TGOLN2 (BioGRID) [PMID 35696571]; TIPARP (BioGRID) [PMID 35439318]; TOP2A (BioGRID) [PMID 35271311]; TP53 (BioGRID) [PMID 32807901]; TTN (IntAct/BioGRID) [PMID 23414517].
NEK9 interacts with TUBA1C (IntAct/BioGRID) [PMID 26496610]; UBXN6 (BioGRID) [PMID 33961781]; WEE2-AS1 (BioGRID) [PMID 36168628]; WWC1 (IntAct) [PMID 28514442]; XPO1 (BioGRID) [PMID 26673895]; YWHAE (IntAct) [PMID 36931259]; ZRANB1 (BioGRID) [PMID 35944360].
NEK9 is in a complex with SSRP1 (CORUM) [PMID 14660563]; SUPT16H (CORUM) [PMID 14660563].